Organism: Homo sapiens
Source: ChEA3 tissue library, liver
Content: genes co-expressed with the factor in samples of this tissue

Co-expressed genes (300):
KLRF1, KLRK1, EOMES, TRBJ1-5, CCL3, PRKCH, IL2RB, PTPRC, SASH3, FCMR, LCK, PTPN22, CD244, TRBC1, COLQ, RP11-23J18.1, RP4-742C19.12, TOMM20P2, PYHIN1, NLRC3, KLRB1, CD160, ARHGAP9, ALOX5AP, IL16,
RASSF5, SLAMF6, PTGDR, SH2D1B, DENND2D, LAX1, ACAP1, CCL4, TMIGD2, LAT2, TRGV9, PVRIG, AOAH, PTPRCAP, NCR1, TRGV7, CD96, KLRD1, TRAF3IP3, SAMD3, CD247, RP11-277P12.6, APOBEC3G, MATK, PSTPIP1,
TIGIT, TRGV10, FYN, GZMA, FASLG, RASAL3, MYBL1, DUSP1, TRGC1, TRGV8, CD3E, YPEL1, BTG1, IKZF3, SYTL3, GIMAP6, FTH1P22, LCP1, TRDC, PTGER4, CYTIP, FOS, SLAMF7, AC004824.1, AC004824.2,
PTPN4, SIGLEC17P, ITK, KLRC1, TXK, NCR3, RP11-1094M14.7, PARP8, GPR171, RP11-167N4.4, DUSP2, RGS1, TRBJ2-3, TRBJ1-1, GZMK, TRDJ1, CD69, CXCR6, CTD-2320J21.1, RASGRP1, TRBJ1-3, GZMOP, TRGC2, FCRL6, CD2,
KLRG1, RP11-705C15.2, RAC2, CYRIB, BCORP1, TRBJ1-4, STK17A, ITGAL, PIK3CD, KRT73, LPXN, TOX, IFNL1, TRGJP2, CD53, FGD3, IL12RB2, GIMAP1-GIMAP5, SEPTIN1, SRSF5, TRGJP1, TRBJ1-6, CST7, DEF6, TBC1D10C,
CDK5R1, JAKMIP1, TRBJ2-2P, RHOH, TRBJ2-4, ARHGAP45, TAGAP, FCRL3, RASA2, TRBJ1-2, GIMAP7, RP11-402J7.2, FSD1, ARHGEF3, ARHGAP30, KIR2DL4, NKG7, TMC8, INPP4A, ADGRE5, IL2RG, AC013264.1, CD300A, SH2D1A, IL23R,
INPP5D, RCBTB2, SLC4A10, SACM1L, XCL1, HSH2D, RP11-848P1.7, LY9, DENND1C, RP11-1252D15.1, USP28, RP11-95M15.2, MYLIP, CORO1A, PITPNC1, CMC1, BET1P1, RP4-738P11.4, RP11-452K12.6, RASSF1, RUNX3, SIPA1, ZFP36L2, ARAP2, TRBJ2-1,
PLCL2, GPR68, FGR, SLFN12L, DDX5, ITGB2, IPCEF1, GNG2, IGHV1OR15-1, RP11-294C11.4, TRDJ4, S1PR5, CTC-550B14.10, APBA2, TSC22D3, KIR3DP1, TRGJP, CARD11, KLRC3, CXCR4, RP11-182I10.2, GPR65, CD38, STK10, IKZF1,
RCSD1, H3-3B, KLRC2, KLRC4-KLRK1, JAK1, PIK3R5, RPL38P4, TRBJ2-2, BTBD6P1, TRBVA, RP11-1094M14.8, HCST, CCND3, CARMIL2, SIGLEC7, HMGB3P32, TNFSF8, SLA, PWWP2AP1, SH2D2A, TRBC2, GZMM, RPL21P38, RP11-493E3.2, TRAJ48,
TMSB10P1, ZDHHC20P1, IFNG, XCL2, CD7, GIMAP1, UBASH3A, ETS1, CLEC2B, AC090154.1, CCDC69, RPL29P29, GPR174, IRF8, GNGT2, PIK3IP1, LINGO2, TKTL1, EMB, RP11-686D22.10, SCML4, TMEM247, IL18RAP, NFKBIA, SKAP1,
ABI3, ZAP70, ZNF831, RUNX2, CTSW, SRSF7, TRBJ2-7, P2RX5, GFI1, RP11-693N9.2, ARHGAP25, GBP5, RP11-548K12.5, RNF166, PTGER2, SYNRG, MCTP2, TRAT1, IL27RA, PPP1R15A, TRBVB, ZFP36, MYO1F, S1PR4, PARVG,
PTPN6, KLRC4, LINGO3, SYK, PDE7A, GLCCI1, TRAJ49, DOK2, CLDND1, HNRNPA1P70, TBX21, CLNK, NMUR1, LSP1, TBCC, TYROBP, TMEM71, SNX20, IRF1, HOPX, AC079199.2, TMEM229B, RPL36P20, THEMIS2, ARID5A

Transcription factor: STAT4 (signal transducer and activator of transcription 4)
